Compounds and their targets, Probes & Drugs
Organism: Homo sapiens

A1AR antagonist 6: ADORA1 (cellular pActivity 6.76)
PD089867: ADORA1 (cellular pActivity 6.88); ADORA3 (cellular pActivity 7.78); ADORA2A (cellular pActivity 6.24)
PD185686: ADORA1 (cellular pActivity 6.96); ADORA3 (cellular pActivity 6.41)
Adenosine receptor antagonist 4: ADORA1 (cellular pActivity 7.0)
PD179933: ADORA1 (cellular pActivity 7.02); ADORA2A (cellular pActivity 6.12); ADORA3 (cellular pActivity 8.27)
PD179743: ADORA1 (cellular pActivity 7.25); ADORA2A (cellular pActivity 8.54)
PD183297: ADORA1 (cellular pActivity 7.44)
PD179963: ADORA1 (cellular pActivity 7.5); ADORA3 (cellular pActivity 8.4)
PD180334: ADORA1 (cellular pActivity 7.55); ADORA2A (cellular pActivity 7.96); ADORA2B (cellular pActivity 6.77)
PD187862: ADORA1 (cellular pActivity 7.56)
PD186874: ADORA1 (cellular pActivity 7.57)
PD179915: ADORA1 (cellular pActivity 7.57); ADORA2A (cellular pActivity 6.5); ADORA3 (cellular pActivity 7.03)
PD186876: ADORA1 (cellular pActivity 7.6)
PD187252: ADORA1 (cellular pActivity 7.66); ADORA2A (cellular pActivity 5.24); ADORA3 (cellular pActivity 7.89)
PD180177: ADORA1 (cellular pActivity 7.68); ADORA2A (cellular pActivity 7.18); ADORA3 (cellular pActivity 7.31)
PD180186: ADORA1 (cellular pActivity 7.85); ADORA3 (cellular pActivity 7.21); ADORA2A (cellular pActivity 6.43)
PD180304: ADORA1 (cellular pActivity 7.92); ADORA2A (cellular pActivity 7.06)
LUF-5853: ADORA1 (cellular pActivity 7.96)
LUF-5737: ADORA1 (cellular pActivity 8.05)
LUF-5764: ADORA1 (cellular pActivity 8.06)
PD180188: ADORA1 (cellular pActivity 8.39); ADORA2A (cellular pActivity 7.28); ADORA3 (cellular pActivity 7.42)
CHEMBL3613119: ADORA1 (cellular pActivity 8.42)
LUF-5735: ADORA1 (cellular pActivity 8.43)
PD169158: ADORA1 (covalent; biochemical pActivity 6.7; cellular pActivity 6.7)
PD169166: ADORA1 (covalent; biochemical pActivity 6.8; cellular pActivity 6.8)
PD169150: ADORA1 (covalent; biochemical pActivity 7.1; cellular pActivity 7.1)
PD169152: ADORA1 (covalent; biochemical pActivity 7.1; cellular pActivity 7.1)
PD224693: ADORA1 (covalent; biochemical pActivity 7.46); ADORA3 (biochemical pActivity 7.33)
PD169154: ADORA1 (covalent; biochemical pActivity 7.6; cellular pActivity 7.6)
PD169156: ADORA1 (covalent; biochemical pActivity 7.6; cellular pActivity 7.6)
PD224691: ADORA1 (covalent; biochemical pActivity 7.76)
PD224692: ADORA1 (covalent; biochemical pActivity 7.76)
PD169162: ADORA1 (covalent; biochemical pActivity 7.7; cellular pActivity 7.7)
PD169164: ADORA1 (covalent; biochemical pActivity 7.8; cellular pActivity 7.8)
PD135419: ADORA1 (covalent; biochemical pActivity 8.04)
PD135346: ADORA1 (covalent; biochemical pActivity 8.14)
PD135418: ADORA1 (covalent; biochemical pActivity 8.19)
PD224655: ADORA1 (covalent; biochemical pActivity 8.21); ADORA3 (biochemical pActivity 8.52); ADORA2B (biochemical pActivity 8.17)
PD169160: ADORA1 (covalent; biochemical pActivity 8.2; cellular pActivity 8.2)
PD169168: ADORA1 (covalent; biochemical pActivity 8.5; cellular pActivity 8.5)
